# protein folding

Organism: Canis lupus familiaris
Source: Gene Ontology annotations
Aspect: biological process
Evidence codes: IBA biological aspect of ancestor; IEA electronic annotation; ISS sequence or structural similarity

The process of assisting in the covalent and noncovalent assembly of single chain polypeptides or multisubunit complexes into the correct tertiary structure.

Genes annotated directly (2):
- CLU (clusterin): involved in, IEA; ISS
- HSPB1 (heat shock protein family B (small) member 1): involved in, ISS

Genes annotated directly: involved in, IEA (63):
- A0A8I3N5C3
- A0A8I3NL51
- A0A8I3NT95
- A0A8I3P1J5
- A0A8I3P5N9
- A0A8I3P5Z4
- A0A8I3PC85
- A0A8I3PR24
- A0A8I3Q729
- A0A8I3RTE4
- A0A8I3RTH7
- A0A8I3S8W0
- BAG1 (BAG cochaperone 1)
- BAG3 (BAG cochaperone 3)
- CCDC47 (coiled-coil domain containing 47)
- CCT8 (chaperonin containing TCP1 subunit 8)
- CDC123 (cell division cycle 123)
- CMC1 (C-X9-C motif containing 1)
- CWC27 (CWC27 spliceosome associated cyclophilin)
- DNAJA1 (DnaJ heat shock protein family (Hsp40) member A1)
- DNAJA2 (DnaJ heat shock protein family (Hsp40) member A2)
- DNAJA3 (DnaJ heat shock protein family (Hsp40) member A3)
- DNAJA4 (DnaJ heat shock protein family (Hsp40) member A4)
- DNAJB11 (DnaJ heat shock protein family (Hsp40) member B11)
- DNAJB8 (DnaJ heat shock protein family (Hsp40) member B8)
- DNAJC7 (DnaJ heat shock protein family (Hsp40) member C7)
- DNLZ (DNL-type zinc finger)
- ERO1A (endoplasmic reticulum oxidoreductase 1 alpha)
- ERP27 (endoplasmic reticulum protein 27)
- FKBP6 (FKBP prolyl isomerase family member 6 (inactive))
- GRPEL1 (GrpE like 1, mitochondrial)
- HSPA5 (heat shock protein family A (Hsp70) member 5)
- HSPA9 (heat shock protein family A (Hsp70) member 9)
- HSPB6 (heat shock protein family B (small) member 6)
- LOC106559685 (complex III assembly factor LYRM7-like)
- LOC119877695 (complex III assembly factor LYRM7-like)
- LOC611528 (protein PET100 homolog, mitochondrial)
- LYRM7 (LYR motif containing 7)
- MESD (mesoderm development LRP chaperone)
- MKKS (MKKS centrosomal shuttling protein)
- NPPC (natriuretic peptide C)
- P3H1 (prolyl 3-hydroxylase 1)
- PDCL3 (phosducin like 3)
- PDRG1 (p53 and DNA damage regulated 1)
- PEX19 (peroxisomal biogenesis factor 19)
- PFDN5 (prefoldin subunit 5)
- PPIE (peptidylprolyl isomerase E)
- PPIH (peptidylprolyl isomerase H)
- PPIL1 (peptidylprolyl isomerase like 1)
- PPIL2 (peptidylprolyl isomerase like 2)
- PPIL3 (peptidylprolyl isomerase like 3)
- PSMD9 (proteasome 26S subunit, non-ATPase 9)
- RIC8A (RIC8 guanine nucleotide exchange factor A)
- RIC8B (RIC8 guanine nucleotide exchange factor B)
- TBCA (tubulin folding cofactor A)
- TBCC (tubulin folding cofactor C)
- TBCD (tubulin folding cofactor D)
- TOR1A (torsin family 1 member A)
- TSC1 (TSC complex subunit 1)
- TTC4 (tetratricopeptide repeat domain 4)
- TTC9 (tetratricopeptide repeat domain 9)
- WDR83OS (WD repeat domain 83 opposite strand)
- ZMYND10 (zinc finger MYND-type containing 10)

Genes annotated directly: involved in, IBA; IEA (31):
PDIA3, A0A8I3NGH1, QSOX2, HSPH1, A0A8I3RUT4, PDILT, FKBP9, HSPA4L, PDCL2, ERP44, NUDCD2, DNAJB12, NUDC, PDIA5, TXNDC5, DNAJC5, A0A8I3PMY7, PDIA2, AHSA1, DNAJB14, FKBP8, A0A8I3P0E7, A0A8I3NBZ4, CDC37, QSOX1,
LOC483905, PDIA4, A0A8I3PZK1, P4HB, CDC37L1, NUDCD3

Genes annotated directly: involved in, IBA (19):
TTC9C, DNAJC18, UNC45A, FKBP1B, A0A8I3QHJ7, ST13, FKBP1A, A0A8I3Q158, ZPR1, LOC119880472, A0A8I3P514, UNC45B, FKBP10, A0A8I3MV25, CCT8L2, LOC119866380, LOC119881714, DNAJB3, DNAJB6

Genes annotated directly: involved in, IEA; IBA (58):
- TRAP1 (TNF receptor associated protein 1)
- CCT2 (chaperonin containing TCP1 subunit 2)
- A0A8I3NVG7
- CALR3 (calreticulin 3)
- PFDN4 (prefoldin subunit 4)
- CCT3 (chaperonin containing TCP1 subunit 3)
- LOC100686930 (T-complex protein 1 subunit beta-like)
- PPID (peptidylprolyl isomerase D)
- HSPA4 (heat shock protein family A (Hsp70) member 4)
- PFDN6 (prefoldin subunit 6)
- HSP90AA1 (heat shock protein 90 alpha family class A member 1)
- DNAJB13 (DnaJ heat shock protein family (Hsp40) member B13)
- PPIC (peptidylprolyl isomerase C)
- HSP90AB1 (heat shock protein 90 alpha family class B member 1)
- A0A8I3NEG4
- NKTR (natural killer cell triggering receptor)
- HSPD1 (heat shock protein family D (Hsp60) member 1)
- CLGN (calmegin)
- TCP1 (t-complex 1)
- A0A8I3PK62
- A0A8I3MWT2
- A0A8I3N2V9
- DNAJB1 (DnaJ heat shock protein family (Hsp40) member B1)
- PPIB (peptidylprolyl isomerase B)
- LOC102152612 (prefoldin subunit 1)
- A0A8I3PSW1
- A0A8I3N9N4
- A0A8I3MW62
- PPIG (peptidylprolyl isomerase G)
- CALR (calreticulin)
- LOC119876513 (T-complex protein 1 subunit eta-like)
- A0A8I3NEA6
- DNAJC25 (DnaJ heat shock protein family (Hsp40) member C25)
- AHSP (alpha hemoglobin stabilizing protein)
- VBP1 (VHL binding protein 1)
- CCT6A (chaperonin containing TCP1 subunit 6A)
- A0A8I3PUW8
- A0A8I3P9X3
- A0A8I3PZH8
- A0A8I3Q8W7
- A0A8I3NB96
- DNAJB4 (DnaJ heat shock protein family (Hsp40) member B4)
- A0A8I3ML28
- HSP90B1 (heat shock protein 90 beta family member 1)
- A0A8I3MH27
- CCT4 (chaperonin containing TCP1 subunit 4)
- A0A8I3NYV8
- A0A8I3RU47
- PPIF (peptidylprolyl isomerase F)
- DNAJB5 (DnaJ heat shock protein family (Hsp40) member B5)
- CANX (calnexin)
- A0A8I3NHK3
- LOC484977 (prefoldin subunit 1-like)
- CCT5 (chaperonin containing TCP1 subunit 5)
- PFDN2 (prefoldin subunit 2)
- CCT6B (chaperonin containing TCP1 subunit 6B)
- PPIA (peptidylprolyl isomerase A)
- A0A8I3N9I8

Further genes annotated to more specific terms (25):
- A0A8I3MLU2
- A0A8I3PMI5
- A0A8I3PNP8
- A0A8I3QHB2
- CRYAA (crystallin alpha A)
- CRYAB (crystallin alpha B)
- DNAJB2 (DnaJ heat shock protein family (Hsp40) member B2)
- DNAJC10 (DnaJ heat shock protein family (Hsp40) member C10)
- DNAJC2 (DnaJ heat shock protein family (Hsp40) member C2)
- DNAJC3 (DnaJ heat shock protein family (Hsp40) member C3)
- EMC1 (ER membrane protein complex subunit 1)
- EMC3 (ER membrane protein complex subunit 3)
- EMC6 (ER membrane protein complex subunit 6)
- ERO1B (endoplasmic reticulum oxidoreductase 1 beta)
- ERP29 (endoplasmic reticulum protein 29)
- HSPA14 (heat shock protein family A (Hsp70) member 14)
- HSPA1A (heat shock protein 70)
- HSPA2 (heat shock protein family A (Hsp70) member 2)
- HSPB2 (heat shock protein family B (small) member 2)
- LOC119873859 (heat shock cognate 71 kDa protein-like)
- LONP1 (lon peptidase 1, mitochondrial)
- PBDC1 (polysaccharide biosynthesis domain containing 1)
- SDF2L1 (stromal cell derived factor 2 like 1)
- SUCO (SUN domain containing ossification factor)
- TELO2 (telomere maintenance 2)

Identifier: GO:0006457
Parent terms: is a cellular process; part of protein maturation
Child terms with annotated genes: 'de novo' protein folding (5); protein folding in endoplasmic reticulum (10); protein refolding (17)
